Pontocerebellar hypoplasia type 2
Homo sapiens, Orphanet rare diseases and associated genes

A rare, genetic form of pontocerebellar hypoplasia characterized by pontocerebellar hypoplasia and progressive neocortical atrophy that manifests clinically with uncoordinated sucking and swallowing, and generalized clonus in the neonate. In early childhood, spasticity, chorea/dyskinesia, seizures and progressive microcephaly develop. Voluntary motor development is lacking.

Identifier: ORPHA:2524
Parent terms: is a Pontocerebellar hypoplasia; is a Spinal muscular atrophy associated with central nervous system anomaly

Associated genes (5):
- SEPSECS (Sep (O-phosphoserine) tRNA:Sec (selenocysteine) tRNA synthase): disease-causing germline mutation(s), PMID:20920667
- TSEN15 (tRNA splicing endonuclease subunit 15): disease-causing germline mutation(s) (loss of function), PMID:27392077
- TSEN2 (tRNA splicing endonuclease subunit 2): disease-causing germline mutation(s), PMID:23562994
- TSEN34 (tRNA splicing endonuclease subunit 34): disease-causing germline mutation(s), PMID:18711368
- TSEN54 (tRNA splicing endonuclease subunit 54): disease-causing germline mutation(s), PMID:20301773
